# regulation of mononuclear cell migration (GO:0071675)

Organism: Mus musculus
Source: miEAA, GO Annotations indirect mature

microRNAs (2):
- mmu-miR-3112-5p
- mmu-miR-376b-3p
